# Ataxic

Organism: Homo sapiens
Source: Enrichr library DisGeNET
Set type: genes associated with a disease
Resource: https://www.disgenet.org

Genes (32):
SETX, KCNA2, AFG3L2, ATXN1, IGFBP1, TWNK, PEX10, SACS, ATXN7, VLDLR, TBP, LY6E, SLC6A3, VEGFA, SLN, UCHL1, VDAC1, PRNP, APTX, ATXN8OS, ATCAY, COQ8A, CHMP1B, HTR1B, CACNA1A,
ATXN2, ATXN3, SPTBN2, GRM1, TTPA, POLG, ATM
